Organism: Homo sapiens
Source: ChEA3 tissue library, fibroblast
Content: genes co-expressed with the factor in samples of this tissue

Co-expressed genes (300):
AL049794.1 CEP112 BP-21201H5.1 RBPJL ZNF273 IDO2 RBM34 AQP6 FER1L4 UQCRHL AC011380.8 DPEP1 PPP1R13L MBD6 RP5-859M6.1 KMT5AP1 SPAAR DDX27 ARHGAP44 GGA1 CLDN18 NPM1P41 MATN4 FGD2 RP11-804M7.1
NPIPB4 ZNF969P DNAJC5B C17orf75 ZNF726 EIF4A1P5 MYO19 MARCHF2 TP53AIP1 AP005901.1 MAP4K1 PLPP2 GPRC5C GFRAL RP5-1100H13.3 ZNF544 SLC35E3 ICAM4 RPL23AP15 HSP90AA2P STAG3L5P RBM39 GTPBP3 TBXA2R SCTR
RP11-364B6.2 BNIP3P28 BHMT HNRNPA1L3 ZFP91-CNTF DNAH9 LAT NPM1P27 KIF6 KIAA2012 RP11-260N14.1 DPPA4 H1-4 TTL ATCAY H2BC5 SYTL1 SLC25A33 THOC2 RP11-274B21.12 AC136289.1 RASGRP3 CTD-2054N24.1 H1-2 AFG3L1P
SLC4A1 LETM1P2 IGHVII-44-3 H1-5 NEDD9 CEP72 FAM220A KCNE1 RPL14P3 BPTF FKRP MTND2P12 TRIM36 CACNG8 TXNDC11 HSPA8P18 TMEM232 RFC1 NOP56P3 VDAC1P5 RP11-32B5.1 ZNF331 THUMPD1P1 URI1 AC013474.4
CERS5 SH3BP5 CFAP251 NBR2 HNRNPA3P14 CHD6 FEM1A RP13-198D9.4 PRP4K BOD1L1 NPM1P31 ZNF493 KRI1 NT5C3AP1 MUC21 KCNA7 ZNF788P PPIAP26 ZNF556 SIDT2 RP11-456J20.1 A1BG XRCC2 RP11-325P15.1 IBA57
MPV17L PKMP1 RP11-144L1.8 ELAVL1 HSPB9 CHMP4BP1 RP11-312J18.5 ZNF555 ZNF813 MCF2L SEPTIN7P3 HRG RP3-401D24.1 DPF1 NPM1P22 OXA1L TMEM266 RP11-671E7.1 AURKB H3C8 C1QL4 PNLIPRP1 U2SURP CNN2P7 RPL21P108
RP11-193H5.2 H1-3 RP11-112J1.3 HMGB3P9 PSIP1 SSTR2 SIGLEC15 RP3-347M6.2 H2BC13 RP11-889L3.1 WDR74 AC092933.4 XXBAC-BPG111L9.8 GTF2H2 GLB1L3 MPPED2 F2RL3 USP37 HAUS8 WDR76 CPVL ATF6 H2BP2 CCT5P1 XRCC6P4
SPC24 KAT7 CBX3P1 XRCC6P2 TPD52 ZNF43 RP11-166B2.1 SLC52A1 KNTC1 RP11-347J14.4 KRT8P37 MOK RP11-84H6.1 CAP1P2 RPS4XP6 RP11-637O19.3 CEP135 SYAP1 SNAPC1 RPL36A-HNRNPH2 RP11-300D11.3 EEF1A1P13 ING5 CTD-2347I17.1 CCDC150
AC012454.4 HNRNPA3P6 FAM161A ZNF675 GDI2P1 LGALS4 SRFBP1 AC002069.5 ZNF738 EIF4BP5 RPSAP76 LSM14B RP11-7D5.2 RPL27A UBE2SP1 ZNF383 HNRNPA1P35 SPIB SLC30A2 RPL23AP2 DHX33 RRP7BP TMEM192 NKAP RP11-79L9.2
H2BC12 BCAS4 MAP7D3 TTC17 H2BC8 LIG1 VDAC1P8 PPP1R12A HSPA8P9 AC083873.4 RP11-365H23.1 CTD-2287O16.1 PRPF3 ZNF169 CTC-281F24.2 AC010522.1 DCAF16 CFL1P3 RPL5P12 RPP30 PLCXD1 CTD-2116N17.1 CENPF ZG16 EXOSC2
NPM1P5 ASRGL1 OR7E87P BRI3BP BANF1P3 EXOSC9 GOLGA8UP TPM3P8 ZNF208 RP11-574M7.2 TMOD3 CTD-2521M24.4 PHF14 RP11-153M3.1 TADA2A ZNG1C NPM1P29 RPL7AP6 RP11-453D16.1 OSBPL2 CCNQP2 TMEM161B CROCCP5 IQCC DDX46
RP11-37J13.1 FILIP1 LRAT SLC37A2 SRRM1 SMU1 HMGB2 PRR5-ARHGAP8 CICP19 RP1-34B20.21 MRE11 ZNF587 BICDL1 RP11-297L17.6 CDCA7L SRSF3 PCNT FAM220BP GNG4 RPS3AP49 DDX55 MAPKAPK5 CSTL1 TCOF1 THRAP3P1

Transcription factor: PHF20 (PHD finger protein 20)
